decreased glyoxalase III activity
Schizosaccharomyces pombe, PomBase single-locus phenotype annotations

A molecular function phenotype in which the observed rate of glyoxalase III activity is decreased.

Identifier: FYPO:0003405
Synonyms: reduced glyoxalase III activity
Parent terms: is a decreased catalytic activity; is a abnormal glyoxalase III activity

Genes whose perturbation gives this phenotype (1):
- sdj1 (glyoxylase III Sdj1): sdj1-H130A (amino_acid_mutation, Not assayed or wild type, Enzyme assay data) PMID:24758716
